Organism: Homo sapiens
Source: ChEA3 tissue library, liver
Content: genes co-expressed with the factor in samples of this tissue

Co-expressed genes (300):
NKAIN1, CTD-2008P7.6, RP11-557C9.1, CST9, GPR139, BRIX1P1, PHF21B, RP11-575N15.1, PXDNL, RGS22, PGR, RP11-88E18.1, SDK2, TESMIN, RP11-16O13.1, PRLR, TNRC18P1, ESR1, NHLH2, WASF5P, HCAR1, PRR12, ERBB4, DACH1, ZNF107,
TRPS1, CHCHD3P1, HIVEP3, HNRNPA1P14, CELSR2, TBC1D9, BCAS3, RP11-124L9.2, GATA3, ARHGAP35, CTD-2046J7.1, ITIH6, RIMS1, ZNF415P1, ARSG, BPTF, SRGAP1, THSD4, ADCY1, RP11-115D7.3, RAD17P1, USP17L19, LRGUK, REPS2, ZNF138,
PRR36, TPSG1, MAPT, SLC39A6, IRX5, PRKACB, ABO, SERTAD4, GUCY1B2, VWA2, EVL, ELAPOR1, RP11-486B10.4, RIMS4, IGF1R, HOXC6, CASZ1, ZNF808, SYCP2, TEAD2, ZNF473, DISP3, CBX1P2, ZNF610, GRAMD4P8,
ZNF92, RP11-376N17.4, SYMPK, GREB1L, PROB1, HOXC9, ZNF680P1, NCKAP5, HMG20B, PREX1, TANC2, RP11-1264N5.1, SRPK2, ARHGEF38, PIK3R3, OR4C5, PPM1D, RARG, ARID2, SH3GL2, TACR1, HOXC4, FAM222B, GARIN3P1, MED13L,
ZNF701, MRTFB, RP11-98J23.1, ZNF83, TXLNG, MED13, CACNG4, MYB, FOXN1, SLC25A39P1, NFIC, AL050303.11, FSIP1, HOXC13, FTH1P2, MRPS30, POLR2A, MTND2P31, NUFIP2, RP11-589F5.4, HS6ST3, ZNF480, ALMS1, FAM227A, CHD3,
NUP62, ITPR1, ZNF609, BCL2, HOXC5, RP11-269G24.8, MTCL2, MPPED2, NAALADL2, TLE3, NCOR2, ZNF836, GUSBP3, BAZ2A, NEBL, HOXC11, TRIM36, TRPM4, USP17L20, ADGRV1, MECP2, FOXL2NB, KB-1562D12.2, ABCA3, FAM81A,
NIBAN1, ZMYND8, FBXL16, PRRC2B, HUWE1, TKT, CRACR2A, IGFL1P1, WNK1, SUPT6H, VAV3, EEF1A2, DNAI1, FOXM1, KMT2D, DLX4, SLC2A3P2, AC004813.1, ZNF766, NCOA6, STRBP, KMT2C, RP11-504G3.4, SETD1B, CELSR1,
WHRN, INPP4B, INPP5J, TULP3, FAM161A, MYPOP, PLCD4, MCIDAS, FOXL2, MPP7, SLC4A7, CH17-64J14.4, RP11-311D14.1, KCTD15, EN2, GSTCD, HCN2, CALHM3, SIX4, POTEI, PTGER3, TEX36, SNRNP70, MFSD12, CELSR3,
HEATR6, SMIM45, C1QBPP2, XRCC2, SLC7A5, TRABD2A, B3GALNT2, AC012513.4, DMRTA2, GRIN1, PRAME, RAET1E, CNNM4, SLC16A6, HOXC10, AL121578.5, TRIP13, SPDEF, MYO10, PPP5C, TLK2, RP11-810P12.1, EXOSC2, CNOT3, CCDC166,
CTB-179I1.2, CCN5, RP11-723O4.6, TMEM268, LDLRAD3, ZFHX2, BEGAIN, HECW1, PRRC2A, CHAF1A, KRT18P55, SRRM1P3, CST9LP2, MAML1, PCDHGB8P, MAST2, MTND2P26, KIAA1549, STH, DBF4B, SPICE1, STXBP1, POTEKP, WBP11, CTPS2,
APPBP2, ADGRL1, ANKRD13B, CMYA5, POLR1G, LLNLR-271C9.1, PODXL2, LHX4, SPACA6, FBXO41, DPRXP4, LRP8, C20orf141, ARFGEF3, COL6A4P1, CREG2, DLX3, OLR1, GLP2R, PCDHA9, ARL17A, FOXE1, SIM2, UHRF1, ATN1,
RP11-124L9.1, SYTL2, MTND5P29, AMZ1, SARM1, PRICKLE3, PFKM, CHAF1B, ZC3H4, ARHGAP39, SPEN, ADAM22, AC073333.1, ZNF525, MPP2, SIX2, DROSHA, TNNT1, GPR156, GNL3L, TCOF1, CARD14, HNRNPA3P9, BCOR, SPINK6

Transcription factor: HOXB13 (homeobox B13)
